SPMIP2 (Homo sapiens): relations recorded in curated interaction databases

SPMIP2 interacts with BANP (IntAct/BioGRID) [PMID 32296183]; BCL6 (IntAct/BioGRID) [PMID 32296183]; BOLL (IntAct/BioGRID) [PMID 32296183]; C1orf35 (IntAct/BioGRID) [PMID 32296183]; CARD10 (IntAct/BioGRID) [PMID 32296183]; CCDC125 (IntAct/BioGRID) [PMID 32296183]; CCDC57 (IntAct/BioGRID) [PMID 32296183]; CYSRT1 (IntAct/BioGRID) [PMID 32296183]; KLHL41 (IntAct/BioGRID) [PMID 32296183]; KRT40 (IntAct/BioGRID) [PMID 32296183]; MAPRE3 (IntAct/BioGRID) [PMID 32296183]; MDFI (IntAct/BioGRID) [PMID 32296183]; NEK4 (IntAct/BioGRID) [PMID 25798074]; NFKBID (IntAct/BioGRID) [PMID 32296183]; PFDN5 (IntAct/BioGRID) [PMID 32296183]; POLR1C (IntAct/BioGRID) [PMID 32296183]; PRPF40A (IntAct/BioGRID) [PMID 32296183]; SREK1IP1 (IntAct/BioGRID) [PMID 32296183]; THAP1 (IntAct/BioGRID) [PMID 32296183]; TRAF1 (IntAct/BioGRID) [PMID 32296183]; TRIM69 (IntAct/BioGRID) [PMID 32296183]; ZBTB24 (IntAct/BioGRID) [PMID 32296183].